Organism: Homo sapiens
Source: Enrichr library PFOCR Pathways 2023
Set type: genes read from a pathway figure of a published paper
Resource: https://pfocr.wikipathways.org/

Genes (9):
- AMOT (angiomotin)
- CCN1 (cellular communication network factor 1)
- CCN2 (cellular communication network factor 2)
- LATS1 (large tumor suppressor kinase 1)
- LATS2 (large tumor suppressor kinase 2)
- MST1 (macrophage stimulating 1)
- PATJ (PATJ crumbs cell polarity complex component)
- RUNX1 (RUNX family transcription factor 1)
- RUNX2 (RUNX family transcription factor 2)

Set: PMC5980750 F1
Study: PMC5980750
